# N-terminal peptidyl-glycine N-myristoylation

Organism: Mus musculus
Source: Gene Ontology annotations
Aspect: biological process
Evidence codes: ISO sequence orthology; ISS sequence or structural similarity

The myristoylation of the N-terminal glycine of proteins to form the derivative N-myristoyl-glycine.

Genes annotated directly (2):
- Nmt2 (N-myristoyltransferase 2): acts upstream of or within, ISO PMID:9506952 | involved in, ISS; ISO
- Nmt1 (N-myristoyltransferase 1): acts upstream of or within, ISO PMID:9506952 | involved in, ISS; ISO

Identifier: GO:0018008
Synonyms: N-terminal peptidyl-glycine N-myristylation
Parent terms: is a N-terminal protein myristoylation; is a peptidyl-glycine modification
